GO0007616 long term memory
Mus musculus, miEAA, miRWalk GO mature

microRNAs (26):
mmu-miR-124-3p, mmu-mir-132, mmu-miR-132-3p, mmu-miR-133a-3p, mmu-miR-136-5p, mmu-miR-149-5p, mmu-miR-15a-5p, mmu-miR-17-5p, mmu-miR-181a-5p, mmu-miR-190a-5p, mmu-miR-19b-3p, mmu-miR-1a-3p, mmu-miR-223-3p, mmu-miR-24-3p, mmu-miR-26a-5p, mmu-miR-297a-5p, mmu-miR-301b-3p, mmu-miR-30e-5p, mmu-miR-324-3p, mmu-miR-340-5p, mmu-miR-34b-5p, mmu-miR-362-5p, mmu-miR-425-5p, mmu-miR-758-3p, mmu-miR-7b-5p,
mmu-miR-9-5p
